Organism: Homo sapiens
Source: DSigDB
Evidence: PubChem bioassay activity

Targets (5):
- MAPT (microtubule associated protein tau): Potency 12.5893 uM
- POLB (DNA polymerase beta): Potency 28.1838 uM
- MAPK1 (mitogen-activated protein kinase 1): Potency 12.5893 uM
- PTGER2 (prostaglandin E receptor 2)
- EHMT2 (euchromatic histone lysine methyltransferase 2): Potency 19.9526 uM

Compound: Chelerythrine chloride
